Transcription factor: Pph13 (PvuII-PstI homology 13)
Species: Drosophila melanogaster
Database: TFLink, small- and large-scale evidence

Targets (1):
Gbeta76C
